Gene set: CSRP2
Species: Homo sapiens
Database: Harmonizome dataset Pathway Commons Protein-Protein Interactions
Description: cysteine and glycine-rich protein 2. CSRP2 is a member of the CSRP family of genes, encoding a group of LIM domain proteins, which may be involved in regulatory processes important for development and cellular differentiation. CRP2 contains two copies of the cysteine-rich amino acid sequence motif (LIM) with putative zinc-binding activity, and may be involved in regulating ordered cell growth. Other genes in the family include CSRP1 and CSRP3. Alternative splicing results in multiple transcript variants. [provided by RefSeq, Jul 2014] (NCBI Entrez Gene Database, 1466)
Link: http://www.ncbi.nlm.nih.gov/gene/1466
Set type: interacting protein
Association: protein-protein associations from low-throughput or high-throughput protein-protein interaction data
Measurement: association by data aggregation

Genes (31):
- AGPS (alkylglycerone phosphate synthase)
- ANK2 (ankyrin 2)
- APOBEC3B (apolipoprotein B mRNA editing enzyme catalytic subunit 3B)
- ATG4B (autophagy related 4B cysteine peptidase)
- ATG7 (autophagy related 7)
- BMI1 (BMI1 proto-oncogene, polycomb ring finger)
- EEF1A1 (eukaryotic translation elongation factor 1 alpha 1)
- GABARAP (GABA type A receptor-associated protein)
- GABARAPL1 (GABA type A receptor associated protein like 1)
- GABARAPL2 (GABA type A receptor associated protein like 2)
- GYG1 (glycogenin 1)
- GYS1 (glycogen synthase 1)
- HNRNPA2B1 (heterogeneous nuclear ribonucleoprotein A2/B1)
- KAT14 (lysine acetyltransferase 14)
- KEAP1 (kelch like ECH associated protein 1)
- MDC1 (mediator of DNA damage checkpoint 1)
- NEDD4 (NEDD4 E3 ubiquitin protein ligase)
- NEK9 (NIMA related kinase 9)
- NIPSNAP1 (nipsnap homolog 1)
- NIPSNAP2 (nipsnap homolog 2)
- NSMAF (neutral sphingomyelinase activation associated factor)
- NUP42 (nucleoporin 42)
- PIAS1 (protein inhibitor of activated STAT 1)
- RNF2 (ring finger protein 2)
- SAFB2 (scaffold attachment factor B2)
- SQSTM1 (sequestosome 1)
- STBD1 (starch binding domain 1)
- TBC1D2B (TBC1 domain family member 2B)
- TMEM160 (transmembrane protein 160)
- UBC (ubiquitin C)
- WDR11 (WD repeat domain 11)
